Organism: Homo sapiens
Source: Enrichr library DisGeNET
Set type: genes associated with a disease
Resource: https://www.disgenet.org

Genes (26):
PLAGL1, MIR106B, NR4A3, PPARGC1A, SMARCB1, CHN1, OSCP1, BCL2L11, SSX2, TUBB3, SS18, SIX3, HSPA8, TCF12, PTEN, MCM7, BCL2, EWSR1, TEC, MYC, TAF15, TFG, PPARG, FUS, TP53,
MAP2

Set: Extraskeletal Myxoid Chondrosarcoma
